NPR1 (natriuretic peptide receptor 1)
Homo sapiens, KEA3, STRING library

Content: functional partners from STRING

Associated proteins (883):
A1BG-AS1, AAK1, ABCA4, ACADM, ACAN, ACE, ACE2, ACTA1, ACTA2, ACTB, ACTBL2, ACTC1, ACTG1, ACTG2, ACTL10, ACTL6A, ACTL6B, ACTL7A, ACTL7B, ACTL8, ACTL9, ACTR10, ACTR1A, ACTR1B, ACTR2,
ACTR3, ACTR3B, ACTR3C, ACTR8, ACTRT1, ACTRT2, ACTRT3, ADCY1, ADCY10, ADCY2, ADCY3, ADCY4, ADCY5, ADCY6, ADCY7, ADCY8, ADCY9, ADCYAP1, ADCYAP1R1, ADD2, ADH5, ADIPOQ, ADM, ADRA2C, ADRB1,
ADRB2, ADRB3, AGRP, AGT, AGTPBP1, AGTR1, AGTR2, AICDA, AIF1, AIF1L, AIPL1, AK9, AKT1, ALB, ALDH2, ALDH3A2, ALDH3B2, ALDH7A1, ANKMY2, ANKRA2, ANKRD22, APC, APC2, APOE, AQP2,
AQR, ARF1, ARF3, ARF4, ARF5, ARF6, ARFGAP2, ARL1, ARL10, ARL11, ARL13B, ARL14, ARL15, ARL16, ARL17A, ARL17B, ARL3, ARL4A, ARL4C, ARL4D, ARL5A, ARL5B, ARL5C, ARL6, ARL8A,
ARL8B, ARL9, ARR3, ARRB1, ARRB2, ARSL, ATP6AP2, AVP, AVPR1A, AVPR2, BCL6, BCL6B, BHLHE22, BLTP1, BSN, BSND, CABP1, CABP2, CABP4, CABP5, CABP7, CALB1, CALB2, CALCA, CALCR,
CALCRL, CALM1, CALM2, CALM3, CALML3, CALML4, CALML5, CALML6, CALN1, CAMKK1, CAMKK2, CAP1, CAP2, CASKIN2, CASQ2, CAT, CAVIN3, CCDC186, CCN2, CD19, CD38, CD40, CD40LG, CD47, CDC16,
CDC42, CDH5, CDKL4, CDKN2A, CDKN2C, CELSR3, CETN1, CETN2, CETN3, CFH, CFL1, CFL2, CHP1, CHP2, CIB1, CIB2, CIB3, CIB4, CIMIP1, CLCNKA, CLCNKB, CLEC3A, CLXN, CNBD2, CNGA1,
CNGA2, CNGA3, CNGB1, CNGB3, CNTNAP1, CORIN, CPLANE2, CPVL, CREB1, CTSA, CTSB, CTSC, CTSH, CTSK, CTSL, CTSS, CTSV, CTSZ, CXCR5, CYBB, CYCS, CYGB, CYP11B2, DBT, DCLRE1A,
DDAH1, DECR1, DGKA, DIRAS1, DIRAS2, DIRAS3, DNAI1, DNAJB6, DNAJC27, DOCK9, DOP1A, DPP4, DRC2, DRC8, DRD2, DSTN, ECE1, EDN1, EDN2, EDN3, EDNRA, EDNRB, EEF2, EFCAB11, EFCAB13,
EFCAB3, EFCAB6, EFCAB7, EFCAB9, EGF, EMD, ENDOG, ENPP1, ENPP3, ENTPD1, ENTPD3, ENTPD8, ERAS, ETS1, EXOG, F2, FABP4, FAM107B, FAM216A, FAM234A, FAM78B, FAS, FER1L6, FGF2, FLNC,
FMN1, FMO1, FMO2, FMO4, FMO5, FN1, FOS, FOXP1, FOXP3, FSHB, FURIN, GAPDH, GATA1, GATA4, GATA6, GBA1, GCA, GCDH, GCG, GCH1, GDE1, GDPD1, GDPD2, GDPD3, GDPD4,
GDPD5, GEM, GHRL, GIPC1, GIPC2, GIPC3, GJA5, GNA11, GNA12, GNA13, GNA14, GNA15, GNAI1, GNAI2, GNAI3, GNAL, GNAO1, GNAQ, GNAS, GNAT1, GNAT2, GNAT3, GNAZ, GNB1, GNB2,
GNB3, GNB4, GNB5, GOLGA6L22, GOLPH3, GPCPD1, GPD2, GPN2, GPR151, GPR3, GPR45, GPX2, GPX3, GPX4, GPX5, GRID2IP, GRK1, GRK7, GRP, GRPR, GSK3B, GSX1, GUCA1A, GUCA1B, GUCA1C,
GUCA2A, GUCA2B, GUCY1A1, GUCY1A2, GUCY1B1, GUCY2C, GUCY2D, GUCY2F, GUF1, HACE1, HARS2, HBB, HBEGF, HECW1, HESX1, HMOX1, HMOX2, HNRNPUL2, HOGA1, HPCA, HPCAL1, HPCAL4, HRAS, HRH1, HSD11B1,
HSP90AA1, HSP90AB1, HSP90B1, HSPB6, IDE, IFT88, IL21, IL6, INS, INTS3, IP6K1, IP6K2, IP6K3, IPMK, IRAG1, IRF4, ITGA11, ITPA, ITPKB, JUN, KCNA5, KCNIP1, KCNIP2, KCNIP3, KCNIP4,
KCNJ1, KCNMA1, KCNQ1, KCNU1, KDR, KIAA1217, KIDINS220, KIRREL1, KMT5A, KNG1, KRAS, KXD1, LAMA3, LAMA4, LAMA5, LAMC1, LAMC3, LEP, LINGO4, LIPE, LNX2, LONRF2, LPAR1, LRRC17, MAEA,
MANF, MAPK1, MAPK11, MAPK12, MAPK13, MAPK14, MAPK15, MAPK3, MAPK4, MAPK6, MAPK7, MAPK8, MAST1, MB, MCM3AP, MDN1, MET, MGLL, MMD, MME, MMP2, MMP9, MOCS1, MRAS, MRGPRD,
MRGPRX1, MRPS11, MRRF, MST1R, MSTN, MUC1, MUC7, MYC, MYCBP2, MYL1, MYL10, MYL11, MYL12A, MYL12B, MYL2, MYL3, MYL4, MYL5, MYL6, MYL6B, MYL7, MYL9, MYLK, MYO1E, MYO1F,
NANP, NAT8, NCALD, NCAPH, NCF1, NCS1, NCSTN, NDRG2, NEDD4L, NEK2, NF1, NFKBIA, NHLRC2, NIM1K, NKPD1, NLRP6, NMB, NME1, NME1-NME2, NME2, NME3, NME4, NME6, NME7, NOA1,
NOS1, NOS2, NOS3, NPBWR1, NPBWR2, NPFFR1, NPFFR2, NPPA, NPPB, NPPC, NPR2, NPR3, NPS, NPSR1, NPTXR, NPY, NPY1R, NPY2R, NPY4R, NPY5R, NR3C1, NR3C2, NRAS, NRG2, NRP1,
NRP2, NTNG1, NUDT2, NUDT6, OCM, OCM2, OMP, OSTN, OXT, OXTR, P2RX3, PADI3, PADI4, PCNP, PDC, PDCD2, PDE10A, PDE11A, PDE1A, PDE1B, PDE1C, PDE2A, PDE3A, PDE3B, PDE4A,
PDE4B, PDE4C, PDE4D, PDE5A, PDE6A, PDE6B, PDE6C, PDE6D, PDE6G, PDE6H, PDE7A, PDE7B, PDE8A, PDE8B, PDE9A, PDHX, PDIA3, PDK4, PECAM1, PGC, PGR, PI4KB, PIANP, PKDCC, PKHD1L1,
PKLR, PKM, PKN3, PLA2G4A, PLCH2, PLCZ1, PLD1, PLD2, PLEKHS1, PLIN1, PLXNA1, PLXNA2, PLXNA3, PLXNA4, PLXNB1, PLXNB2, PLXNB3, PLXNC1, PLXND1, PNPLA6, PNPLA7, POLR1A, POLR1B, POLR1C, POLR1D,
POLR1E, POLR1F, POLR1H, POLR2A, POLR2B, POLR2C, POLR2D, POLR2E, POLR2F, POLR2G, POLR2H, POLR2I, POLR2J, POLR2J3, POLR2K, POLR2L, POLR3A, POLR3B, POLR3C, POLR3D, POLR3E, POLR3F, POLR3G, POLR3GL, POLR3H,
POLR3K, POMC, POTEB2, POTEC, POTED, POTEE, POTEF, POTEG, POTEH, POTEI, POTEJ, POTEM, PPARG, PPARGC1A, PPP3CA, PPP3CB, PPP3CC, PPP3R1, PPP3R2, PPP5C, PPP5D1P, PPY, PRDM1, PRDM16, PRKACA,
PRKACB, PRKACG, PRKAG1, PRKAG2, PRKAG3, PRKAR1A, PRKAR1B, PRKAR2A, PRKAR2B, PRKCB, PRKCQ, PRKG1, PRKG2, PRKX, PRLHR, PRODH, PRPH2, PSEN1, PTBP3, PTGIR, PTGS2, PTPMT1, PTPN21, PTPN23, PTPN4,
PTPN9, PTPRB, PTPRC, PTPRF, PTPRM, PTPRU, PTPRZ1, PVALB, PYY, RAB11A, RAB11B, RAB12, RAB14, RAB24, RAB25, RAB2A, RAB2B, RAB39A, RAB39B, RAB42, RAB4A, RAB4B, RABL2A, RABL2B, RAC1,
RAC2, RAC3, RACK1, RALA, RALB, RAMP1, RAMP2, RAMP3, RAP1A, RAP1B, RAP2A, RAP2B, RAP2C, RAPGEF3, RASD1, RASD2, RASIP1, RASL10A, RASL10B, RASL11A, RASL11B, RASL12, RB1, RBMS1, RBMS2,
RCVRN, RDH8, REM1, REM2, REN, RERG, RERGL, RFXANK, RGS11, RGS9, RGS9BP, RHBDL3, RHEB, RHEBL1, RHO, RHOA, RHOB, RHOBTB1, RHOBTB2, RHOBTB3, RHOC, RHOD, RHOF, RHOG, RHOH,
RHOJ, RHOQ, RHOT1, RHOT2, RHOU, RHOV, RIT1, RIT2, RND1, RND2, RND3, RNF39, ROBO3, ROM1, RPS6KB1, RPS6KB2, RPS6KC1, RPTOR, RRAD, RRAS, RRAS2, RREB1, S100A1, S100B, SAC3D1,
SAG, SBF1, SBF2, SCAND1, SCGN, SCNN1A, SCNN1B, SCPEP1, SCT, SDC1, SELE, SEMA3A, SEMA3B, SEMA3C, SEMA3D, SEMA3E, SEMA3F, SEMA3G, SEMA4A, SEMA4B, SEMA4C, SEMA4D, SEMA4F, SEMA4G, SEMA5A,
SEMA5B, SEMA6A, SEMA6B, SEMA6C, SEMA6D, SEMA7A, SERPINE1, SFN, SFT2D2, SGK1, SGK2, SGK3, SH3PXD2B, SIL1, SLC12A1, SLC12A3, SLC14A2, SLC17A6, SLC22A2, SLC24A1, SLC24A2, SLC2A10, SLC2A12, SLC2A13, SLC2A4,
SLC2A6, SLC2A8, SLC43A3, SLC6A1, SLC8A1, SLC9A1, SLC9A2, SLC9A3, SLC9C1, SMO, SMTNL1, SNCG, SOD2, SORD, SOS1, SOS2, SPATA21, SPDYA, SRPRB, SST, SSTR1, STK32A, STK32B, STK32C, STK38,
STK38L, STX3, SUGT1, SUMO3, SVEP1, TAC1, TACR1, TAPT1, TCHHL1, TECTB, TESC, TH, TIPRL, TMEM11, TMEM35A, TMEM37, TMEM94, TNF, TNNC1, TNNC2, TRAP1, TRIB2, TRIM23, TRPA1, TRPC6,
TRPV1, TSSK6, TUBAL3, TXN, UBE2D2, UCP1, UCP2, UNC5C, USH2A, USP32, UTS2R, VASP, VEGFA, VIP, VIPR1, VIPR2, VMAC, VRK3, VSNL1, VWA8, WDR31, WDTC1, WNK1, XK, XPO1,
YWHAB, YWHAE, YWHAG, YWHAH, YWHAQ, YWHAZ, ZDHHC6, ZNF346
